Organism: Homo sapiens
Source: Enrichr library TargetScan microRNA 2017
Set type: predicted targets of a microRNA
Resource: http://www.targetscan.org/

Genes (332):
HOXB13, CASKIN2, INPP5A, ATP2C2, GNAO1, BICDL1, BAIAP2, C10orf55, ASAH1, KIF1A, FAAP100, ABR, KIF21B, UQCC3, RAE1, ADGRD1, DIS3, TRMT2B, UPF1, DOK7, EPN3, AGAP1, SDF4, COMP, TIPE1,
TMEM44, SLC7A5, PRY, ANAPC2, REST, MATN4, SLC18A3, CCND1, VAX1, PCDHGA12, LYRM9, MOGAT3, DRC3, TPPP, IQSEC1, TRABD, AGER, STAU2, KLHL25, WDR1, SP6, PCDHGA4, PANX2, LPL, CUX1,
GPR68, TAGLN3, TSPAN33, NEUROD2, SEPTIN1, CRABP2, PCDHGA9, TIMM44, DPF3, QSOX2, YIF1B, SOX11, PCDHGC5, UNC119B, ZBTB7B, METTL16, RRP7A, PCDHGB3, FBXL8, TBR1, FRAT2, ITPRIPL2, RBFA, HDAC10, WNT3A,
DPY19L3, PALM2AKAP2, DMPK, ZNF407, SLC34A3, IGF2, WIPI2, RAB8A, CHMP6, PLEKHM3, GMEB2, TOP6BL, CAMK2N2, PICK1, IL6R, CCDC85C, RPTOR, RXRA, PCDHGA10, PCDHGA8, ABLIM2, SH2B2, STC2, OSCAR, SPTBN1,
IKBKG, KIAA0513, CHFR, TMEM121, NFIX, AK2, CCDC71L, RCC2, LRRC14, MEGF6, PHLDB3, MESP1, CHM, CACNG4, PCDHGC3, PCDHGA5, IDH2, ZBTB16, DMBX1, CRYAA, PRKAR1B, HS6ST1, NDOR1, CYP20A1, C1QTNF1,
CACTIN, HCFC1, PTBP1, MCM10, SFRP5, BRSK2, PCDHGA11, CTTN, SERINC5, GAS6, LYL1, GINS1, ZDHHC8, TENT4A, PCDHGB2, HOXB8, BAIAP3, PPP2R3B, ADGRG5, MAPKBP1, NTN1, IRF7, WNT7A, LIME1, RPRM,
TTBK1, IGDCC4, CFLAR, C20orf203, MARVELD1, KHSRP, HMX1, MGRN1, DLL4, PANK4, H2AX, CACNA1H, DUSP15, GLTPD2, SLC32A1, SKI, SPECC1L, CTRB1, RALGAPA2, FOXK1, MNMIP1, ZZEF1, PREX1, ZBTB42, CACNG8,
ZNF787, ZCCHC14, CELSR2, LRRC26, DIAPH1, ADARB2, KCNQ4, OSR1, KCNQ2, JMJD6, TMEM184A, TBX1, HOXA3, PCDHGC4, MRPL23, MMP17, SMU1, RPUSD1, ISLR2, TRAK1, PCDHGA2, DNM2, SHOX2, PARD3, IKBKB,
MAEA, ACADS, SLC12A5, GET4, TPGS1, LRFN1, RNF40, ASPNAT, B3GALT6, ZNF768, DNAJC5, EXTL1, DHRS12, NKX2-3, DOT1L, LINC02693, PCDHGA1, ARRDC1-AS1, FAM110D, PODXL2, ACAP3, SHOX, CYGB, CLDN5, SPPL2B,
FGF18, APBA1, SMAD6, KDM6B, PPP1R16B, CDK5R2, LMTK2, C8orf82, MTA1, KCNF1, SIX6, NSMF, LRRC27, PLXNA1, TP53I13, ANTXR1, PRXL2B, LPAR2, PCDHGA6, FKTN, VHL, MAFB, TSPAN18, PCDHGB6, RHPN1,
UBE3B, CORO6, NHERF2, TMUB1, PNPLA6, YJEFN3, GPR161, EPHA8, SOX3, PRR3, DAZAP1, RFC2, LEMD2, PCDHGB7, FOXD3, ATP11A, FZD5, MNX1, MELTF, LINC02897, PCDHGB5, RGS11, SEZ6L, REXO1L1P, THAP3,
SSH1, BBS5, JPH3, SEPTIN9, CASZ1, RAB40C, SGTA, SNORC, ELFN2, FAM193A, HOXD3, PRY2, SLC2A14, CCNF, PCDHGA3, MRI1, TNRC6C, PCDHGB1, PCDHGB4, RAP2B, SECTM1, ADAMTS17, CCDC106, STIP1, EEF1A2,
CENPP, GNG7, TBC1D14, RASSF5, GBGT1, KLHDC4, TADA2B, CYP26B1, ADAMTS10, CYTH2, TSPEAR, CYTH1, ARHGEF7, LMNB2, ANKRD11, OR2C3, PDGFA, AP5Z1, ICA1L, CLEC16A, MMP25, SLC25A6, CELF5, PCDHGA7, KDM4B,
CINP, KCTD7, APLP2, TMEM161A, ARNT2, ZFTA, LINGO1

Gene list: hsa-miR-3648
